Raloxifene
Homo sapiens, Harmonizome dataset HMDB Metabolites of Enzymes

A benzothiophene that has formula C28H27NO4S. (Chemical Entities of Biological Interest Ontology, CHEBI_8772)

Link: http://www.hmdb.ca/metabolites/HMDB14624
Set type: metabolite
Association: protein-metabolite associations by manual literature curation
Measurement: association by literature curation

Genes (7):
- AOX1 (aldehyde oxidase 1)
- ESR1 (estrogen receptor 1)
- ESR2 (estrogen receptor 2)
- CYP19A1 (cytochrome P450 family 19 subfamily A member 1)
- CYP2C8 (cytochrome P450 family 2 subfamily C member 8)
- CYP3A4 (cytochrome P450 family 3 subfamily A member 4)
- CYP2B6 (cytochrome P450 family 2 subfamily B member 6)
